ZNF254
Homo sapiens, miEAA, NPInter mature

microRNAs (58):
hsa-miR-1226-3p, hsa-miR-126-3p, hsa-miR-1272, hsa-miR-1276, hsa-miR-1290, hsa-miR-130a-3p, hsa-miR-144-3p, hsa-miR-155-3p, hsa-miR-16-2-3p, hsa-miR-183-3p, hsa-miR-186-3p, hsa-miR-195-3p, hsa-miR-199a-5p, hsa-miR-199b-5p, hsa-miR-200a-3p, hsa-miR-200b-3p, hsa-miR-2114-3p, hsa-miR-214-3p, hsa-miR-216a-3p, hsa-miR-219a-1-3p, hsa-miR-23a-3p, hsa-miR-23b-3p, hsa-miR-26a-2-3p, hsa-miR-27b-3p, hsa-miR-30a-3p,
hsa-miR-30d-3p, hsa-miR-30e-3p, hsa-miR-3119, hsa-miR-3125, hsa-miR-3129-5p, hsa-miR-3133, hsa-miR-3138, hsa-miR-3140-3p, hsa-miR-3148, hsa-miR-3163, hsa-miR-3183, hsa-miR-32-3p, hsa-miR-335-3p, hsa-miR-3681-3p, hsa-miR-374b-3p, hsa-miR-410-3p, hsa-miR-4282, hsa-miR-4291, hsa-miR-466, hsa-miR-489-3p, hsa-miR-491-3p, hsa-miR-513a-3p, hsa-miR-543, hsa-miR-548c-3p, hsa-miR-561-3p,
hsa-miR-576-3p, hsa-miR-590-3p, hsa-miR-595, hsa-miR-634, hsa-miR-651-5p, hsa-miR-656-3p, hsa-miR-761, hsa-miR-922
